Organism: Mus musculus
Source: miEAA, GO Annotations indirect mature

microRNAs (26):
mmu-miR-30e-5p, mmu-miR-17-5p, mmu-miR-181b-5p, mmu-miR-122-5p, mmu-miR-1904, mmu-miR-876-5p, mmu-miR-664-3p, mmu-miR-466b-5p, mmu-miR-466c-5p, mmu-let-7b-5p, mmu-miR-181a-5p, mmu-miR-384-3p, mmu-miR-15a-5p, mmu-miR-541-5p, mmu-miR-466o-5p, mmu-miR-544-3p, mmu-miR-181d-5p, mmu-miR-511-3p, mmu-miR-568, mmu-miR-124-3p, mmu-miR-149-5p, mmu-miR-24-3p, mmu-miR-181c-5p, mmu-miR-19b-3p, mmu-miR-301b-3p,
mmu-miR-758-3p

microRNA set: negative regulation of receptor binding (GO:1900121)
